Organism: Rattus norvegicus
Source: Alliance of Genome Resources disease annotations
Evidence codes: IEA electronic annotation; IEP expression pattern

Associated genes (34):
- Bace1 (beta-secretase 1): marker, IEP PMID:28455102
- Eef2 (eukaryotic translation elongation factor 2): marker, IEP PMID:22917528
- Bhlhe41 (basic helix-loop-helix family, member e41): implicated via orthology, IEA based on BHLHE41 (Hsa)
- Igf1r (insulin-like growth factor 1 receptor): implicated via orthology, IEA based on InR (Dme)
- Nrgn (neurogranin): marker, IEP PMID:7583240
- Cst3 (cystatin C): marker, IEP PMID:17027151
- Clock (clock circadian regulator): implicated via orthology, IEA based on Clock (Mmu)
- Tfap2d (transcription factor AP-2 delta): implicated via orthology, IEA based on TfAP-2 (Dme)
- Nf1 (neurofibromin 1): implicated via orthology, IEA based on Nf1 (Dme)
- Ctsh (cathepsin H): marker, IEP PMID:17027151
- Adrb1 (adrenoceptor beta 1): implicated via orthology, IEA based on ADRB1 (Hsa)
- Npy (neuropeptide Y): marker, IEP PMID:16210372
- Tfap2e (transcription factor AP-2 epsilon): implicated via orthology, IEA based on TfAP-2 (Dme)
- Edn3 (endothelin 3): implicated via orthology, IEA based on EDN3 (Hsa)
- Drd1 (dopamine receptor D1): marker, IEP PMID:25433096
- Insr (insulin receptor): implicated via orthology, IEA based on InR (Dme)
- Cttn (cortactin): marker, IEP PMID:16533564
- Npsr1 (neuropeptide S receptor 1): implicated via orthology, IEA based on NPSR1 (Hsa)
- Ghrhr (growth hormone releasing hormone receptor): marker, IEP PMID:12161265
- Nampt (nicotinamide phosphoribosyltransferase): marker, IEP PMID:28860003
- Mir223 (microRNA 223): marker, IEP PMID:30225174
- Insrr (insulin receptor-related receptor): implicated via orthology, IEA based on InR (Dme)
- Grin2b (glutamate ionotropic receptor NMDA type subunit 2B): marker, IEP PMID:20237303
- Tfap2a (transcription factor AP-2 alpha): implicated via orthology, IEA based on TfAP-2 (Dme)
- Map2k4 (mitogen activated protein kinase kinase 4): marker, IEP PMID:23859770
- Tfap2b (transcription factor AP-2 beta): implicated via orthology, IEA based on TfAP-2 (Dme)
- Tfap2c (transcription factor AP-2 gamma): implicated via orthology, IEA based on TfAP-2 (Dme)
- Ghrh (growth hormone releasing hormone): marker, IEP PMID:16859658
- Dlat (dihydrolipoamide S-acetyltransferase): marker, IEP PMID:16923172
- Crh (corticotropin releasing hormone): marker, IEP PMID:16210372
- Pomc (proopiomelanocortin): marker, IEP PMID:16210372
- Ngb (neuroglobin): marker, IEP PMID:23262504
- Bdnf (brain-derived neurotrophic factor): marker, IEP PMID:25450575
- Gsr (glutathione-disulfide reductase): marker, IEP PMID:21621560

Further genes annotated to more specific terms (110):
Aanat, Abcb1a, Abcb1b, Ace, Adipoq, Adora1, App, Atxn3, Bmp7, Btbd9, Ccl12, Ccl2, Ccl5, Cd40lg, Chkb, Chrna2, Cnp, Crp, Cry1, Csnk1a1, Csnk1d, Csnk1e, Ctss, Cxcl6, Cyba,
Cysltr1, Cysltr2, Dnmt1, Drd3, Edn1, Ednra, Gc, Ghrl, Ghsr, Glra1, Hbb-b1, Hbb-bt, Hbbl1, Hcrt, Hcrtr2, Hmox1, Hp, Htr2a, Icam1, Il10, Il18, Il1b, Il1rl1, Il33, Il6,
Il6r, Ins1, Ins2, Lbp, Lbx1, Lep, Lepr, Lgi1, Ltc4s, Mapt, Meis1, Meis2, Meis3, Mir146a, Mmp9, Mog, Muc1, Myo1h, Nefl, Ngf, Nos2, Nos3, Nr3c1, Nrg1, Ntrk1,
Per2, Per3, Phox2b, Pla2g7, Prnp, Ptgs2, Ptprd, Ptx3, Rela, RT1-B, RT1-Ba, RT1-Bb, RT1-Db1, RT1-Db2, RT1-Hb-ps1, S100b, Serpine1, Sftpb, Slc11a2, Slc6a4, Slc9a3, Snca, Tac1, Tacr1, Tardbp,
Tbp, Tf, Tgif1, Tgif2, Timeless, Tlx3, Tnf, Tnfrsf1a, Tph2, Vdr

Disease: sleep disorder
A disease of mental health that involves disruption of sleep patterns.
Identifier: DOID:535
Synonyms: long sleeper syndrome; non-organic sleep disorder; sleep disorders; Sleep Related Neurogenic Tachypnea; Sleep Wake Disorder; sleep wake disorders
Parent terms: is a disease of mental health; is a Neurologic Manifestations
Child terms with annotated genes: advanced sleep phase syndrome (8); familial temporal lobe epilepsy 1 (1); bruxism (1); Dyssomnias (108); Parasomnias (14)
